Organism: Schizosaccharomyces pombe
Source: Gene Ontology annotations
Aspect: biological process
Evidence codes: IBA biological aspect of ancestor; IC inferred by curator; IEA electronic annotation; ISO sequence orthology; ISS sequence or structural similarity

Genes annotated directly (9):
- get1 (GET complex subunit Get1): involved in, IEA
- get3 (GET complex ATPase subunit Get3): involved in, IEA
- get4 (protein Get4): involved in, IEA; IBA
- pat10 (protein pat10): involved in, IEA
- shr3 (chaperone protein Shr3): involved in, ISO PMID:37477900
- snd2 (ENV10 family protein): involved in, ISO
- snd301 (pho88 family protein): involved in, ISO
- snd302 (pho88 family protein): involved in, ISO
- SPOM_SPBC2G5.01 (Ca(2+) binding protein): involved in, ISS

Genes annotated directly: involved in, IC (10):
emc1, emc10, emc4, emc5, emc6, emc7, sbh1, sec61, sec6102, sss1

Further genes annotated to more specific terms (5):
- get2 (GET complex subunit Get2)
- sgt2 (SGT2 family TPR repeat-containing protein)
- SPOM_SPBP4H10.12
- emc3 (protein Emc3)
- oca3 (TPR repeat-containing protein Oca3)

GO term: protein insertion into ER membrane
The process that results in incorporation of a protein into an endoplasmic reticulum (ER) membrane. It depends on specific topogenic sequences of amino acids that ensure that a protein acquires the proper orientation during its insertion into the ER membrane.
Identifier: GO:0045048
Synonyms: integral ER membrane protein localization; integral ER membrane protein positioning; localization of protein in ER membrane; positioning of protein in ER membrane; protein insertion into endoplasmic reticulum membrane; protein-endoplasmic reticulum insertion
Parent terms: is a protein insertion into membrane; part of endoplasmic reticulum organization; part of protein localization to organelle
Child terms with annotated genes: protein insertion into ER membrane by stop-transfer membrane-anchor sequence (1); tail-anchored membrane protein insertion into ER membrane (10); multi-pass transmembrane protein insertion into ER membrane (1)
